Organism: Homo sapiens
Source: Gene Ontology annotations
Aspect: biological process
Evidence codes: IEA electronic annotation

Genes annotated directly (1):
- FADS2 (fatty acid desaturase 2): involved in, IEA

GO term: positive regulation of cellular response to oxidative stress
Any process that activates or increases the frequency, rate or extent of cellular response to oxidative stress.
Identifier: GO:1900409
Synonyms: up regulation of cellular response to oxidative stress; up-regulation of cellular response to oxidative stress; upregulation of cellular response to oxidative stress
Parent terms: is a positive regulation of cellular process; is a regulation of cellular response to oxidative stress; is a positive regulation of response to oxidative stress
Regulates: positively regulates cellular response to oxidative stress
